Organism: Mus musculus
Source: Mouse Genome Informatics, Mammalian Phenotype annotations of single-gene genotypes

Genes whose perturbation gives this phenotype (17):
- Arap3 (ArfGAP with RhoGAP domain, ankyrin repeat and PH domain 3): Arap3<tm1.2Sve>/Arap3<tm1.2Sve> PMID:20978237; Arap3<tm2.1Sve>/Arap3<tm2.1Sve> PMID:20978237
- Ccm2 (cerebral cavernous malformation 2): Ccm2<tm1.1Etl>/Ccm2<tm1.1Etl> PMID:19259391
- Epb41l5 (erythrocyte membrane protein band 4.1 like 5): Epb41l5<lulu>/Epb41l5<lulu> PMID:17507402
- Fgfr1 (fibroblast growth factor receptor 1): Fgfr1<tm1Led>/Fgfr1<tm1Led> PMID:8001823; Fgfr1<tm1Jrt>/Fgfr1<tm1Jrt> PMID:8001822
- Furin (furin, paired basic amino acid cleaving enzyme): Furin<tm1Ajmr>/Furin<tm1Ajmr> PMID:9811571
- Gna13 (guanine nucleotide binding protein, alpha 13): Gna13<tm1Soff>/Gna13<tm1Soff> PMID:15919816
- Hand1 (heart and neural crest derivatives expressed 1): Hand1<tm1Eno>/Hand1<tm1Eno> PMID:9500550
- Nkx2-5 (NK2 homeobox 5): Nkx2-5<tm1Siz>/Nkx2-5<tm1Siz> PMID:10021345
- Prdm15 (PR domain containing 15): Prdm15<tm1a(EUCOMM)Wtsi>/Prdm15<tm1a(EUCOMM)Wtsi> PMID:31950080
- Prkar1a (protein kinase, cAMP dependent regulatory, type I, alpha): Prkar1a<tm1Gsm>/Prkar1a<tm1Gsm> PMID:12004056
- Rasa1 (RAS p21 protein activator 1): Rasa1<tm1Paw>/Rasa1<tm1Paw> PMID:7477259; Rasa1<tm2.1Pdk>/Rasa1<tm2.1Pdk> PMID:25283357
- Tet1 (tet methylcytosine dioxygenase 1): Tet1<Gt(RRG140)Byg>/Tet1<Gt(RRG140)Byg> PMID:28504700
- Tgfb1 (transforming growth factor, beta 1): Tgfb1<tm1Jmu>/Tgfb1<tm1Jmu> PMID:17353357
- Tgfbr1 (transforming growth factor, beta receptor I): Tgfbr1<tm1Spo>/Tgfbr1<tm1Spo> PMID:16344855
- Tmod1 (tropomodulin 1): Tmod1<tm1Vmf>/Tmod1<tm1Vmf> PMID:14657235
- Yap1 (yes-associated protein 1): Yap1<tm1Smil>/Yap1<tm1Smil> PMID:16354681
- Zfp568 (zinc finger protein 568): Zfp568<chato>/Zfp568<chato> PMID:21094155

Phenotype: excessive folding of visceral yolk sac
the appearance of wrinkles or folds on the surface of the visceral yolk sac
Identifier: MP:0011205
Synonyms: folded visceral yolk sac; ruffled visceral yolk sac; visceral yolk sac ruffling; wrinkled visceral yolk sac
Parent terms: is a abnormal visceral yolk sac morphology
